GO term: terminal web
Species: Macaca mulatta
Database: Gene Ontology annotations
Description: An actin-rich cytoskeletal network located beneath the microvilli of the apical plasma membrane of polarized epithelial cells. In addition to actin filaments, the terminal web may contain actin-binding proteins, myosin motor proteins, and intermediate filaments. The terminal web can function as a contractile structure that influences the spatial distribution of microvilli as well as the development and morphogenesis of tissues containing polarized epithelial cells.
Identifier: GO:1990357
Parent terms: is a cortical actin cytoskeleton
Aspect: cellular component
Evidence codes: IEA electronic annotation; ISS sequence or structural similarity

Genes annotated directly (4):
- ACTN1 (actinin alpha 1): located in, ISS
- KRT19 (keratin 19): located in, IEA
- PLS1 (plastin 1): located in, IEA
- VCL (vinculin): located in, ISS
